RNASET2 (Homo sapiens): relations recorded in curated interaction databases

RNASET2 interacts with ATP5IF1 (BioGRID) [PMID 26344197]; BCAR1 (BioGRID) [PMID 33001583]; FBXO2 (IntAct/BioGRID) [PMID 26186194, 28514442, 33961781]; FBXO6 (BioGRID) [PMID 22268729, 33767133]; IGF2R (BioGRID) [PMID 33961781]; KIF23 (BioGRID) [PMID 31586073]; MAX (BIND) [PMID 12808131]; MRPL12 (BioGRID) [PMID 22939629]; MYC (BIND) [PMID 12808131]; NDUFV1 (BioGRID) [PMID 22939629]; NHERF1 (BioGRID) [PMID 22939629]; NIT2 (BioGRID) [PMID 22939629]; PDIA5 (IntAct/BioGRID) [PMID 26186194, 28514442, 33961781]; PRDX3 (BioGRID) [PMID 22939629]; SKP1 (BioGRID) [PMID 33961781]; SUCLG2 (BioGRID) [PMID 22939629]; TRAF2 (BioGRID) [PMID 24457966]; TRIM25 (BioGRID) [PMID 29117863].